# Premature Canities

Organism: Homo sapiens
Source: Harmonizome dataset DisGeNET Gene-Phenotype Associations
Set type: phenotype
Association: gene-phenotype associations curated from genetic association studies
Measurement: genetic association by data aggregation from genome-wide association and other genetic association studies

Genes (32):
ACD, ADGRV1, ATM, CTC1, DKC1, EDN3, EDNRB, ELN, FAS, KITLG, LMNA, MITF, MLXIPL, MYO5A, NHP2, NOP10, PARN, PAX3, PTPN22, RAB27A, RECQL4, RTEL1, SNAI2, SOX10, STN1,
TERT, TFAP2A, TINF2, USB1, WRAP53, WRN, ZMPSTE24

Link: https://www.disgenet.org/browser/0/1/0/C0263498
